tubulin binding (GO:0015631)
Caenorhabditis elegans, WormEnrichr library GO Molecular Function GeneRIF

Set type: genes linked to the term through PubMed papers that mention both

Genes (22):
dnc-1, zyg-9, zen-4, ska-1, zyg-1, spas-1, unc-104, tbb-4, ptl-1, dhc-1, rpm-1, ptrn-1, elpc-1, nphp-2, mec-12, txdc-9, tbcb-1, ndc-80, elpc-3, let-99, arl-13, tba-5
